FOXD4L6 (forkhead box D4 like 6)
Homo sapiens, ChEA3 tissue library, upper GI

Content: genes co-expressed with the factor in samples of this tissue

Co-expressed genes (300):
AMMECR1LP1, PLA2G2E, RP11-351O2.2, CAP2P1, BARHL1, RP11-147B8.4, RP11-266L9.3, RP11-164H5.1, SFTPA1, UBE2U, RPL7P39, RP11-955H22.4, CSNK1G2P1, AC074338.5, CTD-2140B24.4, RP6-149D17.1, CTD-3199J23.6, MAP1LC3BP1, RAG2, RP11-611O2.6, RP11-384L8.2, CA15P1, TRGVB, VN1R7P, GHSR,
RP11-12A20.13, CDC42P1, RP11-757F18.3, SFTPB, SFTPA2, PDLIM1P2, RP11-576C2.1, RP11-927P21.6, RP11-323I15.2, RP1-182O16.2, HMGB3P12, KRT18P15, RP11-797H7.1, AC142525.1, OR10V2P, KCNA10, RP11-506H20.2, AC130360.7, ARSFP1, SETP22, AKR7A2P1, SF3A3P1, NANOGP7, SDCBPP1, PAICSP2,
ABL2, OR52H1, PTP4A1P6, BNIP3P25, CCR3, AC010900.2, RP3-497J21.1, SNX18P9, RP11-451F14.1, TG, MSLNL, RP11-57K17.1, GPR25, MTCO1P11, HDC, BASP1P1, AZGP1P1, LOC440461, ELOA3P, RP11-438F14.10, RP3-355L5.3, PRB2, MTCO3P2, RP11-791G16.5, HMGN1P24,
PLEKHG7, RP11-382D8.3, RP11-34H11.3, EIF4A1P11, RPL31P20, RP11-1021O19.2, CTD-2521M24.10, CDCA4P4, AC104058.1, TAS2R39, RP11-472I20.6, HNRNPA3P15, SFTPC, MTRNR2L10, RRH, RP1-224A6.8, CTD-2302E22.5, YBX1P4, RP11-111E14.2, H2AZP1, RP11-174N3.4, RPS20P15, KLK3, RP11-320P11.1, HAUS1P3,
COQ10BP2, YBX1P8, RP11-147K6.2, RP11-793H13.12, RP4-814D15.1, TRAJ18, ATP6V1G1P4, OR5P2, HERC2P7, RP11-974F13.5, EIF5AP3, GTF2IP23, LDHAL6FP, DAZ3, OR2A3P, BTF3P6, RP11-440D17.5, NAPSA, IP6K3, ATF4P1, ATF4P2, PNPLA7, ADAD1P2, NANOGP2, RBMY2XP,
RP11-386I14.3, RP11-307E17.9, SLC22A1, RP4-714D9.4, SNX18P1Y, RAB11FIP1P1, RP11-293B7.1, BNIP3P27, CDY2A, AC073150.6, DGKD, OR2A5, IGHV5-78, RP11-462H3.2, RP11-579D7.8, AC068491.3, ESR1, ATP5F1CP1, RP11-927P21.7, RP11-762B21.5, RP11-496H15.2, PAPPA2, RP5-916O11.3, RBM17P4, VN1R81P,
SCML2P2, RP11-481A20.4, RP11-122G18.7, EIF4EBP1P1, RP11-29B11.5, COX5BP3, UBE2V1P7, RP11-578F21.10, RP11-5A19.5, LMAN1L, CTC-455F18.3, RPL23AP72, HIP1R, HMGN1P12, RP11-665C16.1, RP11-566K19.5, RP11-484D2.3, RP4-614C10.1, POTEJ, SETP10, NPM1P29, CNN2P1, DBF4P1, FAM90A11, MORF4L1P4,
DRD5P2, HMGB3P27, RP11-533K9.3, KRT8P26, RAF1P1, GGT3P, RP11-96O20.4, CTC-527H23.1, CHMP4BP1, AC003989.4, RP3-407E4.3, RP11-631M6.3, SCGB3A1, INMT-MINDY4, AC018442.1, AC012358.4, NDUFB5P2, EGLN1P1, SLC2A3P2, NUTM2HP, CH17-64J14.6, AP000322.53, CH507-396I9.3, CH507-396I9.7, RP11-184I16.3,
NTN3, PSMA6P1, AC069513.1, RRM2P3, AC114812.5, RP11-1134I14.4, RP11-468E2.6, RP11-697E2.12, MTND3P2, TSSK4, CRYZP1, TBC1D8, RPSAP16, LCN6, RP11-17P16.2, XXBAC-B476C20.11, RP11-592P9.3, AC112229.1, SMG1P1, RP11-430H12.2, MAPK4, RP11-358D17.1, SUSD2, HLA-W, SMOC2,
BNIP3P26, BNIP3P24, TMCO2, RP11-49K24.9, AP002414.1, DNAJB3P, RP11-379K17.9, RP11-452J6.2, ATG12P2, INF2, RP11-325E5.4, TAF13P2, PRDX3P4, NBEAL2, FBXL21P, RP4-734P14.4, RNF133, RAB17, GSTA6P, SLC26A6, RP11-320J16.1, PKD1P1, MTATP6P19, RP11-615J4.4, LRIG1,
RP1-102G20.4, ZNF653, RP11-201O14.2, ACACB, PCDHGA7, MYRF, IL5, DPPA2P3, TMEM259, TCF3P1, CDC42BPG, SLC7A5P2, KRT18P37, MLPH, SLC18A1, RP11-642D6.1, MIPEPP1, RP11-459D22.1, RP11-454L9.2, FAM194C, AK3P5, RP11-227D13.2, RP11-427P5.3, PIK3C2G, TMED10P1,
ALDH7A1P1, FAM236A, SPACA4, PRELID1P3, PI4KA, OR2AO1P, RNF213, LZTR1, CTB-133G6.1, PLXNB3, SRRM2, MTRNR2L6, STPG3, TP53TG5, STMN1P1, RP11-381E24.1, ARL5AP2, PDCD5P2, BNIP3P42, OCSTAMP, TUBBP10, FOSL1P1, SLC25A15P4, MROH1, PHB1P6
